Organism: Bos taurus
Source: Gene Ontology annotations
Aspect: biological process
Evidence codes: IEA electronic annotation

Genes annotated directly (1):
- PARK7 (Parkinsonism associated deglycase): involved in, IEA

GO term: negative regulation of nitrosative stress-induced intrinsic apoptotic signaling pathway
Any process that stops, prevents or reduces the frequency, rate or extent of intrinsic apoptotic signaling pathway in response to nitrosative stress.
Identifier: GO:1905259
Synonyms: down regulation of intrinsic apoptotic signaling pathway in response to nitrosative stress; down regulation of nitrosative stress-induced intrinsic apoptotic signaling pathway; down-regulation of intrinsic apoptotic signaling pathway in response to nitrosative stress; down-regulation of nitrosative stress-induced intrinsic apoptotic signaling pathway; downregulation of intrinsic apoptotic signaling pathway in response to nitrosative stress; downregulation of nitrosative stress-induced intrinsic apoptotic signaling pathway
Parent terms: is a regulation of nitrosative stress-induced intrinsic apoptotic signaling pathway; is a negative regulation of intrinsic apoptotic signaling pathway
Regulates: negatively regulates intrinsic apoptotic signaling pathway in response to nitrosative stress
